Organism: Candida albicans SC5314
Source: Gene Ontology annotations
Aspect: biological process
Evidence codes: IBA biological aspect of ancestor

Genes annotated directly (1):
- TOM20 (Tom20p): involved in, IBA

GO term: tRNA import into mitochondrion
The process in which a tRNA is transported from the cytosol into the mitochondrial matrix.
Identifier: GO:0016031
Synonyms: cytoplasmic tRNA import into mitochondria; cytoplasmic tRNA transport into mitochondrion; cytoplasmic tRNA, mitochondrial import
Parent terms: is a RNA import into mitochondrion; is a tRNA transport
